Compound: colchicine
Species: Homo sapiens
Database: DSigDB
Evidence: approved drug, ChEMBL activity

Targets (12):
- ATAD5 (ATPase family AAA domain containing 5): Potency 460.9 nM
- CREBBP (CREB binding lysine acetyltransferase): Potency 5011.9 nM
- CXCL8 (C-X-C motif chemokine ligand 8): Potency 53.1 nM; Potency 47.3 nM
- CYP1A2 (cytochrome P450 family 1 subfamily A member 2)
- CYP2C19 (cytochrome P450 family 2 subfamily C member 19): AC50 12589.2 nM; Potency 12589.3 nM
- CYP2C9 (cytochrome P450 family 2 subfamily C member 9): AC50 3162.28 nM; Potency 3162.3 nM
- CYP2D6 (cytochrome P450 family 2 subfamily D member 6 (gene/pseudogene)): Potency 794.3 nM; AC50 794.33 nM
- CYP3A4 (cytochrome P450 family 3 subfamily A member 4)
- GMNN (geminin DNA replication inhibitor): Potency 39.8 nM; Potency 33.7 nM; Potency 53.1 nM; Potency 42.2 nM
- NFE2L2 (NFE2 like bZIP transcription factor 2): Potency 75.0 nM
- PAX8 (paired box 8): AC50 260.0 nM
- RORC (RAR related orphan receptor C): Potency 334.9 nM; Potency 118.8 nM
